# Ssrp1 (structure specific recognition protein 1) (part 1 of 2)

Organism: Mus musculus
Source: TFLink, small- and large-scale evidence

Targets (4569):
1700064H15Rik, 2010109A12Rik, 2210418O10Rik, 2310061I04Rik, 2410002F23Rik, 2610008E11Rik, 2700049A03Rik, 2810408A11Rik, 3300002I08Rik, 4930438A08Rik, 4930447C04Rik, 4930524J08Rik, 4930535I16Rik, 4933428G20Rik, 5730522E02Rik, 6030469F06Rik, 6820408C15Rik, 9030612E09Rik, 9130213A22Rik, 9130230L23Rik, 9230106D20Rik, A230052G05Rik, A2m, A330017A19Rik, A630095N17Rik,
A930002H24Rik, A930033H14Rik, Aaas, Aagab, Aak1, Aamdc, Aars1, Aarsd1, Aatf, Abat, Abca1, Abca4, Abca7, Abcb10, Abcc3, Abcc5, Abcd3, Abcd4, Abcf1, Abcf3, Abcg1, Abcg2, Abhd11, Abhd12, Abhd12b,
Abhd16a, Abhd17a, Abhd17c, Abhd5, Abi1, Abi2, Abi3, Abitram, Abl1, Abl2, Ablim1, Ablim2, Abr, Abtb1, Acaa2, Acaca, Acad10, Acad12, Acads, Acat2, Acbd4, Acbd5, Acbd7, Acd, Ache,
Acly, Aco1, Acot11, Acot7, Acp3, Acp6, Acp7, Acsf2, Acsf3, Acsl1, Acss1, Actb, Actg1, Actl6a, Actl6b, Actr10, Actr2, Actr3b, Actrt3, Acvr2b, Acvrl1, Ada, Adam15, Adam23, Adam33,
Adamts3, Adap1, Adar, Adarb1, Adat1, Adcy1, Adcy7, Adgra3, Adgrb1, Adgrb2, Adgre5, Adgrf3, Adgrl1, Adgrl3, Adgrv1, Adh5, Adipor1, Adipor2, Adk, Adnp, Adora2b, Adrm1, Adsl, Adss1, Aebp2,
Aen, Afdn, Aff1, Aff4, Afmid, Aftph, Agap1, Agap3, Agbl4, Agbl5, Ago1, Ago2, Agpat1, Agpat2, Agpat3, Agpat4, Agpat5, Agps, Agrn, Agtpbp1, Ahcyl1, Ahi1, Ahnak2, Aida, Aif1l,
Aifm3, Aip, Ajap1, Ajm1, Ak3, Ak4, Ak9, Akap1, Akap10, Akap5, Akip1, Akirin2, Akr1a1, Akr1b1, Akr1c21, Akt1, Akt1s1, Akt2, Akt3, Aktip, Alcam, Aldh16a1, Aldh1a2, Aldh5a1, Aldh7a1,
Aldh9a1, Alg2, Alg5, Alg8, Alg9, Alkbh1, Alkbh4, Alkbh5, Alox12b, Alox5ap, Alpl, Als2, Als2cl, Ambra1, Amdhd2, Amer2, Amer3, Amfr, Amigo2, Amotl2, Ampd2, Ampd3, Amph, Amz2, Anapc15,
Anapc2, Anapc5, Ang6, Angel2, Angptl8, Ankhd1, Ankib1, Ankrd10, Ankrd12, Ankrd13a, Ankrd13b, Ankrd13c, Ankrd17, Ankrd24, Ankrd28, Ankrd33b, Ankrd35, Ankrd42, Ankrd46, Ankrd52, Ankrd68, Anks1, Anks1b, Anks3, Ankzf1,
Ano10, Anp32a, Anp32e, Aoc3, Ap1ar, Ap1g1, Ap1m1, Ap2m1, Ap2s1, Ap3b1, Ap3b2, Ap3m1, Ap3s1, Ap4b1, Ap5m1, Apbb1, Apbb1ip, Apbb3, Apc, Apex1, Aph1b, Aplf, Apobec3, Apom, App,
Appbp2, Appl2, Aptx, Aqp5, Aqp7, Aqp8, Aqp9, Aqr, Arap2, Areg, Arf1, Arf2, Arf4, Arf5, Arfgap1, Arfgap2, Arfip1, Arfip2, Arfrp1, Arhgap17, Arhgap21, Arhgap26, Arhgap29, Arhgap35, Arhgap39,
Arhgap4, Arhgap40, Arhgap44, Arhgap8, Arhgdig, Arhgef10, Arhgef11, Arhgef12, Arhgef38, Arhgef4, Arhgef40, Arhgef5, Arid1a, Arid1b, Arid3c, Arid4a, Arid4b, Arid5a, Arih2, Ark2c, Ark2n, Arl10, Arl2, Arl2bp, Arl3,
Arl4a, Arl4c, Arl5b, Arl5c, Arl6ip6, Arl8a, Armc2, Armc6, Arpc3, Arpc5, Arpp19, Arrb1, Arrdc1, Arrdc3, Arsa, Art5, Artn, As3mt, Asb1, Asb18, Asb6, Ash1l, Ash2l, Asic1, Asl,
Asnsd1, Aspa, Asph, Asphd2, Aspscr1, Aste1, Atad1, Atad2b, Ate1, Atf1, Atf5, Atg101, Atg12, Atg13, Atg3, Atg4b, Atg4c, Atg4d, Atg9a, Atg9b, Atl2, Atl3, Atn1, Atosa, Atp13a1,
Atp13a3, Atp1b3, Atp2a2, Atp2b1, Atp2b2, Atp2b4, Atp5f1a, Atp5f1b, Atp5if1, Atp5me, Atp5pf, Atp6v0a1, Atp6v0b, Atp6v0c, Atp6v0d1, Atp6v1a, Atp6v1b2, Atp6v1f, Atp9a, Atrnl1, Atxn2, Atxn2l, AU015836, AU041133, Aurkb,
Auts2, Aven, Avil, AW146154, AW554918, Axdnd1, Axin1, Axin2, Azi2, Azin1, Azin2, B130006D01Rik, B3galnt1, B3galt4, B3gnt5, B4galnt2, B4galnt3, B4galnt4, B4galt2, B930094E09Rik, Baalc, Bacc1, Bach2, Bag2, Bag4,
Bag6, Bahcc1, Bahd1, Baiap2, Bambi, Banf1, Bax, Baz1a, Baz2b, Bbip1, Bbs9, Bbx, BC024978, BC029722, BC034090, BC051019, Bcam, Bcap29, Bcar1, Bcas1, Bcas3, Bcat1, Bche, Bcl2, Bcl2l12,
Bcl2l13, Bcl2l15, Bcl6b, Bcl7c, Bdkrb2, Bdnf, Becn1, Bend4, Bend6, Bglap2, Bhlhe23, Bicd2, Bicdl1, Birc2, Birc3, Birc5, Birc6, Blm, Bloc1s1, Bloc1s6, Bmf, Bmp2, Bms1, Bmyc, Bnc2,
Bnip2, Bnip3, Bnip3l, Bola1, Bola2, Boll, Bop1, Bora, Bpifb4, Braf, Brap, Brat1, Brca1, Brd10, Brd2, Brd3, Brd4, Brd7, Brdt, Bri3bp, Brinp2, Brix1, Brox, Brpf1, Brpf3,
Brsk1, Brsk2, Bsdc1, Bst1, Btbd16, Btbd2, Btbd8, Btf3, Btg2, Btnl2, Btrc, Bud23, Bzw1, C1qbp, C1ql4, C1qtnf2, C1qtnf4, C2cd2, C2cd5, Ca2, Ca7, Cab39l, Cables2, Cabp1, Cachd1,
Cacna1a, Cacna1h, Cacna2d2, Cacnb1, Cacng2, Cacng3, Cacng5, Cad, Cadm1, Cadm2, Calcoco1, Cald1, Calm1, Calm2, Calm3, Caln1, Calr, Camk1d, Camk2d, Camk2n1, Camkmt, Camkv, Caml, Camta1, Camta2,
Cand1, Canx, Capn1, Capn10, Capn2, Capn3, Capn8, Capns1, Caprin2, Card10, Carm1, Carmil3, Casc3, Casp6, Casp8ap2, Casp9, Castor1, Castor2, Catsper1, Catsperg1, Cbfa2t2, Cbfb, Cblb, Cbln3, Cbx1,
Cbx2, Cbx6, Ccbe1, Ccdc102a, Ccdc12, Ccdc122, Ccdc124, Ccdc126, Ccdc127, Ccdc13, Ccdc134, Ccdc137, Ccdc158, Ccdc169, Ccdc171, Ccdc174, Ccdc186, Ccdc187, Ccdc24, Ccdc28a, Ccdc34, Ccdc40, Ccdc43, Ccdc47, Ccdc59,
Ccdc6, Ccdc63, Ccdc71, Ccdc8, Ccdc85a, Ccdc85c, Ccdc88a, Ccdc9, Ccdc91, Ccdc92, Ccdc97, Cck, Cckbr, Ccl12, Ccl4, Ccm2, Ccm2l, Ccn3, Ccnb1, Ccnd3, Ccne1, Ccne2, Ccng1, Ccng2, Ccnyl1,
Ccsap, Ccser1, Cct8, Cd109, Cd151, Cd164, Cd1d1, Cd200r1, Cd22, Cd248, Cd2ap, Cd300c, Cd300lg, Cd40, Cd46, Cd52, Cd68, Cd72, Cdadc1, Cdan1, Cdc14a, Cdc14b, Cdc16, Cdc20, Cdc25a,
Cdc25b, Cdc34, Cdc40, Cdc42bpa, Cdc42bpb, Cdc42ep5, Cdc42se1, Cdc50b, Cdca3, Cdca5, Cdh22, Cdh4, Cdh8, Cdin1, Cdk11b, Cdk12, Cdk16, Cdk2ap1, Cdk5r1, Cdk5rap1, Cdk9, Cdkn1a, Cdkn1b, Cdkn2a, Cdkn2aip,
Cdpf1, Cdr2, Cdv3, Cdyl2, Cebpg, Cecr2, Celf1, Celf5, Celf6, Celsr3, Cemip, Cenpx, Cep162, Cep170, Cep19, Cep350, Cep41, Cep57, Cep68, Cep72, Cep76, Cep78, Cep95, Cept1, Cers2,
Cfap206, Cfap221, Cfap251, Cfap298, Cfap44, Cfap46, Cfap52, Cfap61, Cfap97, Cfi, Cflar, Cgas, Cgn, Cgnl1, Cgref1, Chac2, Chadl, Chchd1, Chchd2, Chchd7, Chd3, Chd9, Chek1, Chfr, Chi3l1,
Chka, Chkb, Chmp5, Chmp6, Chn1, Chn2, Chp1, Chpf, Chpt1, Chrac1, Chrd, Chrdl2, Chrm4, Chrna4, Chrnb2, Chst1, Chst15, Chst5, Chst8, Chsy1, Churc1, Ciao2a, Ciao2b, Ciart, Cibar2,
Cic, Cimap2, Cimap3, Cinp, Cipc, Cirbp, Cisd3, Cish, Cit, Ckap2, Clcf1, Clcn2, Clcn3, Clcn7, Cldn12, Cldn14, Cldn7, Cldn8, Clec2l, Clec4b2, Clic3, Clic5, Clint1, Clip2, Clk2,
Clns1a, Clspn, Cltc, Cluh, Clvs2, Cmas, Cmc2, Cmtm8, Cmtr1, Cnbp, Cnep1r1, Cnih2, Cnmd, Cnn3, Cnnm2, Cnnm3, Cnot1, Cnot12, Cnot6, Cnot8, Cnppd1, Cnpy1, Cnpy3, Cntn1, Cntn2,
Cntnap2, Coasy, Coch, Cog2, Cog5, Cog7, Coil, Col1a1, Col1a2, Col23a1, Col27a1, Col2a1, Col6a2, Col9a2, Col9a3, Commd6, Commd7, Commd8, Commd9, Comt, Copg2, Cops2, Cops6, Cops7a, Cops8,
Coq2, Coq8b, Coq9, Coro1a, Coro1c, Coro6, Coro7, Cotl1, Cox15, Cox17, Cox20, Cox4i1, Cox4i2, Cox6a2, Cox7a2, Coxfa4, Cpd, Cpe, Cpeb1, Cpeb3, Cpeb4, Cplx4, Cpne6, Cpsf1, Cpsf2,
Cpsf7, Cpt2, Cr1l, Crabp1, Cracr2b, Crb3, Crbn, Crebl2, Crebrf, Crebzf, Crem, Crim1, Crip1, Crip2, Cript, Crk, Crlf2, Crlf3, Crls1, Crmp1, Crnkl1, Crocc, Crot, Crppa, Crtac1,
Crtc1, Cry2, Crybg1, Cryz, Cryzl1, Cryzl2, Cs, Csdc2, Csde1, Csf2, Csf2ra, Csgalnact1, Csgalnact2, Csnk1a1, Csnk1d, Csnk2a1, Csnk2b, Cspp1, Cstdc2, Cstf3, Ctbp1, Ctbp2, Ctc1, Ctdnep1, Ctdp1,
Ctdsp1, Ctdspl, Ctf2, Ctif, Ctnna2, Ctsa, Ctsh, Ctsz, Cttnbp2nl, Cuedc1, Cul3, Cul7, Cul9, Cutc, Cux1, Cux2, Cwc27, Cwh43, Cx3cl1, Cxcl11, Cxxc5, Cyb561, Cyb561d2, Cyb5b, Cyb5d1,
Cyb5r1, Cyfip1, Cyfip2, Cyhr1, Cyp1a1, Cyp1b1, Cyp20a1, Cyp27a1, Cyp4f16, Cyp4f17, Cyp4f39, Cyp51, Cyp7b1, Cyren, Cyrib, Cystm1, Cyth2, Cyth3, Czib, D130043K22Rik, D16Ertd472e, D330020A13Rik, D3Ertd751e, D430019H16Rik, D430041D05Rik,
D630045J12Rik, D930048N14Rik, Dab2, Dab2ip, Dact1, Dagla, Daglb, Dand5, Dap3, Dapk3, Dars1, Daxx, Dazap1, Dazap2, Dbil5, Dbn1, Dbndd2, Dbp, Dbr1, Dbx2, Dcaf11, Dcaf15, Dcaf17, Dcaf5, Dcaf6,
Dcakd, Dcbld2, Dclre1b, Dcp1b, Dcp2, Dctd, Dctn1, Dctn5, Dcun1d2, Dcun1d4, Dcxr, Dda1, Ddah2, Ddb2, Ddr1, Ddt, Ddx19b, Ddx20, Ddx25, Ddx31, Ddx39b, Ddx42, Ddx50, Ddx51, Ddx55,
Ddx6, Deaf1, Dedd2, Dek, Dennd1a, Dennd2c, Dennd6b, Denr, Depdc5, Depdc7, Derl1, Derl2, Des, Desi2, Dgkd, Dgkh, Dhcr24, Dhcr7, Dhfr, Dhrs13, Dhx33, Dhx35, Diablo, Diaph1, Diaph3,
Dicer1, Dip2a, Dip2b, Dip2c, Dkk4, Dlat, Dlc1, Dlgap3, Dlgap4, Dlk2, Dll1, Dlx6, Dmac2, Dmac2l, Dmgdh, Dmpk, Dmrtb1, Dmtf1, Dnaaf19, Dnaaf5, Dnah10, Dnah17, Dnah7a, Dnai1, Dnai2,
Dnai4, Dnaja1, Dnaja2, Dnajb13, Dnajb2, Dnajb4, Dnajb6, Dnajb9, Dnajc1, Dnajc15, Dnajc19, Dnajc25, Dnajc28, Dnajc3, Dnajc30, Dnajc7, Dnajc8, Dnal1, Dnal4, Dner, Dnhd1, Dnm2, Dnmt1, Dnmt3a, Dnpep,
Dock1, Dock10, Dock3, Dock4, Dock7, Dohh, Dok6, Dok7, Donson, Dop1a, Dpf2, Dppa5a, Dpy19l4, Dpys, Dpysl3, Dram1, Dram2, Drc11l, Drc8, Drd1, Drd2, Drd4, Dsel, Dsn1, Dst,
Dstyk, Dtnb, Dtnbp1, Dtwd1, Dtwd2, Dus1l, Dus2, Dus4l, Dusp1, Dusp11, Dusp14, Dusp15, Dusp2, Dusp5, Dusp6, Dusp7, Dusp8, Dut, Dux, Dvl2, Dxo, Dynll2, Dynlrb1, Dyrk1a, Dyrk3,
E030030I06Rik, E2f3, E2f5, E2f7, E2f8, Eaf2, Ears2, Ebf4, Ech1, Ecm1, Ecpas, Edaradd, Edc4, Eddm3b, Edem2, Edem3, Edf1, Edrf1, Eed, Eef1a1, Eef1e1, Eefsec, Eeig2, Eepd1, Efcab3,
Efcab9, Efna3, Efnb3, Efr3a, Efs, Eftud2, Egln2, Egr1, Egr3, Ehbp1, Ehbp1l1, Ehd2, Ehd4, Ei24, Eif1a, Eif1ad, Eif2a, Eif2ak1, Eif2ak4, Eif2b5, Eif2s1, Eif3b, Eif3i, Eif3m, Eif4a1,
Eif4a2, Eif4e, Eif4enif1, Eif4g1, Eif4g2, Eif5a, Eif5b, Elavl1, Elavl4, Elfn2, Elmo2, Elmod2, Elobl, Eloc, Elovl2, Elovl7, Elp1, Elp5, Elp6, Emc1, Emc10, Emc8, Eme1, Eme2, Emid1,
Eml1, Eml2, Eml3, Eml4, Eml5, Eml6, Emx1, En1, Enah, Enc1, Endov, Engase, Enho, Eno1, Enoph1, Enox1, Ensa, Entpd1, Entpd3, Entr1, Entrep2, Eny2, Eogt, Ep300, Epb41l4b,
Epb41l5, Epc2, Epcam, Epha2, Epn1, Eps15l1, Erap1, Erbin, Erc1, Erc2, Ercc3, Ercc4, Ercc6l, Ercc6l2, Ercc8, Erg, Erh, Eri1, Eri2, Eri3, Erich2, Erlin1, Esco1, Espn, Esrra,
Ess2, Etfbkmt, Etl4, Ets2, Etv3, Etv4, Etv6, Eva1b, Evi2b, Evi5, Evl, Evpl, Exd1, Exoc3, Exoc5, Exoc8, Exosc4, Exosc8, Ext1, Ext2, Extl3, Eya1, Eya4, Ezh1, Ezr,
F2r, F3, F5, F830045P16Rik, Fa2h, Faah, Faap100, Faap24, Fads2, Faf1, Fahd1, Faim, Fam110b, Fam114a1, Fam120a, Fam120b, Fam131a, Fam133b, Fam135a, Fam171a2, Fam171b, Fam174c, Fam180a, Fam181a, Fam184a,
Fam186a, Fam187b, Fam193a, Fam20b, Fam227b, Fam228b, Fam229a, Fam234a, Fam241b, Fam243, Fam32a, Fam53b, Fam72a, Fam76a, Fam76b, Fam89a, Fam8a1, Fam91a1, Fam98a, Fan1, Fanca, Fancc, Fanci, Fank1, Far1,
Farp1, Fars2, Farsb, Fasn, Fastkd1, Fat1, Fau, Fbf1, Fbll1, Fbrsl1, Fbxl16, Fbxl19, Fbxl2, Fbxl20, Fbxl7, Fbxl9, Fbxo11, Fbxo17, Fbxo24, Fbxo27, Fbxo30, Fbxo33, Fbxo34, Fbxo39, Fbxw11,
Fbxw4, Fbxw7, Fbxw9, Fcgbp, Fcho1, Fcho2, Fchsd1, Fchsd2, Fdft1, Fem1a, Fem1b, Fem1c, Fermt2, Ferry3, Fgd4, Fgf11, Fgf15, Fgf23, Fgf3, Fgf4, Fgfr1, Fgfr1op2, Fgfr2, Fgfr4, Fhad1,
Fhl4, Fibcd1, Fibin, Fignl1, Filip1, Fiz1, Fkbp15, Fkbp1a, Fkbp9, Fktn, Flna, Flot1, Flt3l, Flvcr1, Flvcr2, Fmc1, Fmnl2, Fmnl3, Fn1, Fndc3a, Fndc3c1, Fndc7, Fndc9, Fntb, Foxh1,
Foxi3, Foxj1, Foxj2, Foxk1, Foxk2, Foxn3, Foxo3, Foxp1, Foxp4, Foxred1, Fpgs, Frat1, Frat2, Frem1, Frmd4b, Frrs1l, Frs2, Frs3, Fry, Fryl, Fsbp, Fscn1, Fsd1l, Ftl1, Fubp1,
Fubp3, Fuom, Fut4, Fxyd5, Fyco1, Fyttd1, Fzd6, Fzd7, Fzr1, G2e3, G3bp2, Gab1, Gabarapl2, Gabbr1, Gabpa, Gabpb2, Gabrb2, Gad2, Gadd45g, Gadl1, Galc, Galk1, Galk2, Galnt1, Galnt2,
Galnt4, Galr2, Gapvd1, Gar1, Garre1, Gas2l3, Gas7, Gatad2b, Gatb, Gatc, Gba1, Gba2, Gbe1, Gbp4, Gcdh, Gcn1, Gcsh, Gdf11, Gdi1, Gdi2, Gemin4, Gen1, Get3, Get4, Gfer,
Gfra2, Gfra4, Gga1, Gga3, Ggact, Ggn, Ggnbp2, Ggt1, Ggt7, Ghitm, Ghrh, Gigyf1, Gimap1, Gin1, Ginm1, Gins1, Gins2, Gins4, Gipc2, Git1, Gja3, Gjb3, Gjc1, Gkap1, Glcci1,
Glce, Gli2, Glis3, Glrx2, Glrx3, Gls, Gls2, Gltd3, Glud1, Gm10135, Gm10643, Gm10717, Gm10718, Gm10719, Gm10720, Gm10722, Gm10778, Gm10800, Gm10840, Gm10961, Gm11110, Gm11168, Gm136, Gm13889, Gm14325,
Gm14401, Gm16181, Gm19426, Gm20390, Gm20431, Gm20449, Gm20503, Gm20509, Gm20695, Gm21411, Gm21738, Gm21981, Gm21992, Gm266, Gm26920, Gm27021, Gm27029, Gm28557, Gm29427, Gm3264, Gm3336, Gm3625, Gm42957, Gm43738, Gm4491,
Gm49486, Gm5089, Gm5269, Gm527, Gm5475, Gm6658, Gm7008, Gm973, Gm9776, Gm9837, Gm9918, Gm9945, Gm9958, Gmcl1, Gmnn, Gmppb, Gna12, Gnai2, Gnao1, Gnaq, Gnb1, Gnb1l, Gne, Gng10, Gng12,
Gng13, Gng2, Gngt2, Gnl2, Gnl3, Gnmt, Gnpat, Gnptab, Gns, Golga2, Golga5, Golim4, Golm1, Golm2, Gorab, Gorasp2, Gosr1, Got1, Gpaa1, Gpalpp1, Gpat2, Gpat4, Gpatch2, Gpatch2l, Gpatch3,
Gpbp1, Gpc5, Gpcpd1, Gpd1l, Gpd2, Gper1, Gpkow, Gpn2, Gpn3, Gpr12, Gpr135, Gpr139, Gpr141b, Gpr153, Gpr156, Gpr160, Gpr180, Gpr19, Gpr37l1, Gprc5b, Gprin1, Gps2, Gpsm1, Gpt, Gpt2,
Gpx2, Gpx6, Gpx8, Gramd1a, Gramd2a, Gramd4, Grb2, Grik4, Grik5, Grin1, Grip1, Grip2, Grk5, Grm8, Grsf1, Grwd1, Gsap, Gsdma3, Gse1, Gspt1, Gsr, Gss, Gstcd, Gstk1, Gstm6,
Gsto1, Gsx1, Gtf2a1l, Gtf2a2, Gtf2e2, Gtf2h2, Gtf2h4, Gtf2i, Gtf2ird1, Gtf3c1, Gtpbp10, Gtpbp2, Gtpbp3, Gucd1, Gulp1, Gxylt1, Gypa, Gzf1, H1f1, H2-Q7, H2-T3, H2ac11, H2ac12, H2ac13, H2ac15,
H2ac18, H2ac20, H2ac22, H2ac23, H2ac25, H2ac4, H2ac6, H2ac7, H2ac8, H2az1, H2az2, H2bc12, H2bc18, H2bc21, H2bc4, H2bc7, H3-3a, H3c1, H3c2, H4c1, H60b, Hagh, Hap1, Hapln4, Hars1,
Hars2, Haus8, Hax1, Hbp1, Hcfc1, Hdac1, Hdac4, Hdac5, Hdc, Hddc2, Hdgf, Hdhd5, Hdlbp, Hectd1, Helq, Helz, Hepacam2, Herc1, Herc3, Herpud1, Hes1, Hexa, Hexd, Hexim2, Hfe,
Hif3a, Hilpda, Hint1, Hint2, Hip1, Hip1r, Hipk3, Hist1h2ap, Hlcs, Hlf, Hmbox1, Hmbs, Hmces, Hmg20a, Hmg20b, Hmga1, Hmga2, Hmgb1, Hmgcl, Hmgcr, Hmgcs2, Hmgn1, Hmgn2, Hmgn3, Hmmr,
Hmx2, Hnf4a, Hnrnpa2b1, Hnrnpd, Hnrnpdl, Hnrnph1, Hnrnph3, Hnrnpk, Hnrnpm, Hnrnpr, Hnrnpu, Hnrnpul1, Homer1, Homer2, Homer3, Homez, Hook1, Hook3, Hoxa4, Hoxc6, Hoxd3, Hp1bp3, Hps6, Hras, Hs3st3a1,
Hs3st5, Hs3st6, Hs6st1, Hsbp1, Hsd17b14, Hsd17b4, Hsd17b8, Hsd3b7, Hsdl1, Hsf2, Hsf5, Hsh2d, Hsp90aa1, Hsp90ab1, Hspa2, Hspb8, Hspg2, Hsph1, Htr5b, Hus1, Huwe1, Hyal3, Hycc1, Hyi, Hyls1,
Hyou1, Iba57, Ibtk, Ica1l, Ice1, Ice2, Icmt, Icosl, Id1, Id3, Id4, Idh1, Idh2, Idua, Iffo1, Iffo2, Ifitm5, Ifnar1, Ifnar2, Ifngr1, Ifngr2, Ifnz, Ifrd1, Ifrd2, Ift122,
Ift140, Ift20, Ift25, Ift43, Igf1r, Igf2bp2, Igf2bp3, Igfbp2, Igfbp4, Igfbpl1, Igsf21, Igsf23, Igsf3, Igsf9, Il10rb, Il11, Il12rb2, Il17ra, Il17rd, Il4, Il7, Ildr1, Ilrun, Imp4, Impa1,
Impdh1, Inca1, Ing2, Ing5, Inhbb, Inhbe, Inka2, Inpp4b, Inpp5d, Inpp5f, Inppl1, Insig2, Insm1, Insyn1, Ints10, Ints12, Ints13, Ints14, Ints2, Ints5, Ints6, Ints9, Ipo4, Ipo5, Ipo8,
Ipo9, Ipp, Iqank1, Iqce, Iqcf4, Iqch, Iqsec1, Irag1, Irak4, Ireb2, Irf1, Irf2, Irf2bp1, Irf2bpl, Irf3, Irf5, Irf7, Irf8, Irf9, Irs2, Irs3, Irx5, Irx6, Isca1, Iscu,
Islr2, Isoc1, Isy1, Itga10, Itga2, Itga2b, Itga3, Itga9, Itgav, Itgb3bp, Itgbl1, Itih1, Itpk1, Itpr2, Itsn1, Itsn2, Izumo4, Jade1, Jag1, Jag2, Jak1, Jak2, Jakmip1, Jarid2, Jdp2,
Jhy, Jkamp, Jmjd6, Josd1, Josd2, Jph1, Jph4, Jpt1, Jpt2, Jund, Kansl1, Kars1, Kat6b, Katnal1, Katnb1, Katnip, Kazald1, Kazn, Kbtbd11, Kbtbd13, Kbtbd2, Kbtbd8, Kcna3, Kcnab1, Kcnab2,
Kcnab3, Kcnb1, Kcnd3, Kcnf1, Kcng2, Kcnh1, Kcnip1, Kcnip2, Kcnj12, Kcnk3, Kcnmb4, Kcnn1, Kcnq1, Kcnq4, Kcnt1, Kcp, Kctd12, Kctd15, Kctd18, Kctd19, Kctd6, Kctd7, Kdelr1, Kdg4, Kdm1a,
Kdm4a, Kdm4b, Khdc3, Khdc4, Khdrbs3, Khnyn, Khsrp, Kiaa1522, Kif17, Kif18b, Kif1b, Kif1c, Kif26b, Kif2a, Kif2b, Kif3a, Kif5b, Kif9, Kifbp, Kifc2, Klc1, Klc2, Klf10, Klf11, Klf16,
Klf2, Klf4, Klf7, Klf9, Klhdc1, Klhdc10, Klhdc3, Klhdc7a, Klhdc8b, Klhdc9, Klhl10, Klhl18, Klhl2, Klhl20, Klhl22, Klhl28, Klhl35, Klhl7, Klk10, Klrg2, Kmt2b, Kmt2d, Kmt5b, Kpna1, Kpna3,
Kpna4, Kpnb1, Kras, Krcc1, Kremen1, Kri1, Krit1, Krr1, Krt13, Krt15, Krt73, Krtap19-3, Krtap4-25, Krtcap2, Krtcap3, Kxd1, L2hgdh, Lacc1, Lama3, Lamc1, Lamtor2, Lancl3, Lap3, Large2, Larp1,
Larp1b, Larp4b, Larp7, Lasp1, Lat2, Lats2, Lce1a2, Lcor, Lcorl, Lef1, Lemd3, Leng8, Leo1, Lep, Letm1, Lfng, Lgr6, Lhx2, Lhx3, Lhx4, Lig3, Limd1, Limd2, Limk1, Lims1,
Lin7b, Lin9, Lingo1, Lipm, Lipt2, Litaf, Llgl1, Llgl2, Llph, Lman2l, Lmbr1l, Lmbrd2, Lmf1, Lmf2, Lmln, Lmtk2, Lnpk, Lnx2, Lonrf1, Lonrf2, Lpcat3, Lpcat4, Lpin2, Lpp, Lrch4,
Lrfn3, Lrig2, Lrmda, Lrp1, Lrp11, Lrrc14, Lrrc3, Lrrc31, Lrrc36, Lrrc4, Lrrc41, Lrrc42, Lrrc45, Lrrc56, Lrrc7, Lrrc74b, Lrrc8d, Lrrfip2, Lrrn2, Lrrn4, Lrsam1, Lrwd1, Lsg1, Lsm1, Lsm14a,
Lsm14b, Lsm2, Lsm6, Lsr, Lss, Lst1, Luc7l3, Lurap1, Luzp1, Ly6e, Ly75, Lypd5, Lypd6b, Lypla2, Lyrm4, Lysmd2, Lysmd4, Lztr1, Lzts2, Lzts3, Macf1, Macir, Maco1, Macroh2a1, Mad2l1,
Madcam1, Maf1, Magi1, Magi3, Mamdc4, Maml1, Man1a, Man1a2, Man2c1, Manba, Mansc1, Map1a, Map1lc3a, Map2k2, Map2k3, Map2k4, Map2k7, Map3k12, Map3k2, Map3k21, Map3k5, Map3k7, Map4, Map4k2, Map4k3,
Map6, Map7, Map7d1, Map9, Mapk1, Mapk12, Mapk14, Mapk1ip1l, Mapk3, Mapk6, Mapk7, Mapk8ip2, Mapkbp1, Mapre1, Marchf2, Marchf6, Marchf7, Mark2, Mars1, Mars2, Marveld3, Maskbp3, Mast1, Mast2, Mastl,
Mat2a, Matk, Matn4, Mavs, Max, Mbd3, Mbd6, Mbip, Mblac1, Mboat1, Mboat2, Mc5r, Mcc, Mcm3, Mcm3ap, Mcm8, Mdga1, Mdk, Mdm2, Me2, Mea1, Meaf6, Med12l, Med13, Med28,
Med6, Mef2a, Mef2d, Megf6, Megf9, Meiob, Meis2, Meis3, Mepce, Mertk, Mesd, Metap1, Metap2, Mettl13, Mettl16, Mettl21a, Mettl22, Mettl23, Mettl25, Mettl25b, Mettl27, Mettl4, Mettl5, Mettl8, Mettl9,
Mex3a, Mex3b, Mex3d, Mfap2, Mfap3l, Mfap5, Mfge8, Mfn1, Mfrp, Mfsd2b, Mgat3, Mgat4b, Mgat5b, Mgl2, Mgme1, Mgmt, Mib2, Mical1, Mical2, Micall2, Micu1, Mid1, Midn, Mier1, Mier2,
Mif4gd, Mill2, Mink1, Mipep, Mis12, Misp3, Mitd1, Mix23, Mixl1, Mki67, Mkks, Mkln1, Mkrn1, Mkrn2, Mkx, Mlf1, Mlf2, Mllt11, Mllt3, Mlxipl, Mlycd, Mme, Mmp15, Mmp23, Mms19,
Mnd1, Mnmip1, Mns1, Mnt, Mob3a, Mob4, Mocos, Mocs2, Mog, Mogs, Mok, Morc2a, Morf4l1, Morf4l2, Morn1, Morn2, Morn4, Mov10l1, Mpc1, Mpc2, Mpdz, Mphosph6, Mphosph9, Mpnd, Mpped1
